nuclear polyadenylation-dependent ncRNA catabolic process
Candidozyma auris, Gene Ontology annotations

The chemical reactions and pathways occurring in the nucleus and resulting in the breakdown of a noncoding RNA (ncRNA) molecule, initiated by the enzymatic addition of a sequence of adenylyl residues (polyadenylation) at the 3' end the target ncRNA.

Identifier: GO:0071046
Parent terms: is a nuclear RNA surveillance
Aspect: biological process
Evidence codes: IEA electronic annotation

Genes annotated directly (2):
- B9J08_003876: acts upstream of or within, IEA
- B9J08_004523: acts upstream of or within, IEA
